Organism: Homo sapiens
Source: miEAA, NPInter precursor

microRNAs (4):
hsa-mir-148a, hsa-mir-148b, hsa-mir-222, hsa-mir-24-1

microRNA set: MGAT4B
